Term: milk
Species: Sus scrofa
Database: TISSUES (Jensen lab), knowledge channel; confidence from 1 to 5
Description: A fluid secreted by the mammary glands of females for the nourishment of their young; especially: cow's milk used as a food by humans.
Identifier: BTO:0000868
Aspect: BrendaTissueOBO

Genes annotated directly (1):
- CSN2 (casein beta): confidence 4, UniProtKB-RC
